Organism: Homo sapiens
Source: Harmonizome dataset TargetScan Predicted Conserved microRNA Targets
Set type: microRNA
Association: target gene-microRNA associations predicted using conserved miRNA seed sequences
Measurement: association by computational motif search

Genes (280):
PRKD3, ZNF24, MSANTD3-TMEFF1, ROBO1, AFF3, HS3ST2, HTR2C, MRPL50, PLEKHA2, MYH3, SPX, TMEFF1, WASF1, ERC2, ERMP1, C1QL3, SEPTIN6, AOC3, PRDM2, SMCO1, UBE2M, SNAI2, ARHGAP5, NR2F2, BCL11A,
COL4A4, SLIT1, ASPH, SCYL1, EIF1, NKRF, AGBL5, RASGEF1B, DDN, VAPB, ZNF407, ANO4, ZYG11B, SLCO1A2, CCDC178, PLOD2, RASSF3, DLST, HPGD, TBX5, STX5, RBFOX2, LYRM7, STAT2, KHDRBS2,
LYRM2, ABI1, PUS7L, BAZ2A, BAZ2B, NDST3, HMX2, NCKIPSD, MYH9, ASRGL1, POP1, FOXR2, ZNF667, CASC3, CFL2, NLN, GNAT1, NUDT4, APH1B, ZFHX4, PPME1, AARD, MAP2K4, MARCHF5, NXT2,
LMO4, ATP5MG, PPIP5K2, PPP1R8, HILPDA, TMEM106A, AGPS, IL11RA, TENM4, CRCP, CCNB1, TNFSF15, TAL1, BTBD7, YWHAZ, PIM2, KCNK10, EPB41L4B, SBK1, CCNJL, RANBP3, ST6GALNAC3, PKD2, LCOR, RAPH1,
IFIT5, WAC, BMAL1, TFDP2, SLC23A2, APPBP2, INKA2, PPP1R12C, LYPLA2, GFI1, DCX, ID4, ZFAND5, UBR1, MACF1, DNAJB12, TCEAL6, SLC23A3, PPP2R5C, ABCA1, KIAA0408, LOXL2, COLGALT2, SERINC3, COG5,
SF3B3, CHRNA2, SMC1A, HAPLN1, TOB2, HUWE1, SMARCD1, FZD7, THSD7A, NUDT11, CDK2, STUM, SMAD5, GRPEL2, DYDC2, CGGBP1, SPOCK2, SETX, EML4, SLC9A6, ARL8B, ELOVL5, CAMK4, TMEM38B, NRIP1,
LMTK3, CD83, CASD1, CCDC82, CREBZF, RIN2, SLC4A8, UVRAG, OPHN1, IPMK, LEMD2, TNFSF13B, THRAP3, PCLO, UNC13A, UBQLN2, PRELID3B, ZNF608, LSAMP, ZNF275, LRP8, EVI5, PPP3R1, ISCA1, RAPGEF2,
SMAD4, TMEM39A, PRDM1, HNRNPA2B1, FGF14, DCUN1D5, SIX4, ANTXR1, NLGN2, TMEM170B, TEF, ZZZ3, ITSN1, PPP1R12A, CHST15, NAA60, PSME3, MCC, TMEM86A, EPN1, DAZAP2, MAP3K12, TMEM35A, PIK3R3, SIX2,
PPP1CB, KLHL14, TNPO1, SIK2, AMER1, NRGN, TCF4, MTF1, SF1, SRGAP1, TANC2, PDCD4, LDB3, RNF169, SORT1, ARHGEF17, CLSPN, LRCH2, ACTN4, ARHGAP32, SEZ6L, WDR26, MAPK9, DEDD, ULK2,
IKZF2, RNF220, DIRAS2, DLGAP2, PDE1B, USF2, TIA1, ZNF292, PLEKHA8, RETREG3, PRMT6, TMOD2, COL5A1, SSR1, AGFG2, CELF2, DMWD, MGAT4A, XPO4, TMEM250, ADRB1, IDE, ANKFY1, ZDHHC3, DBT,
PPP3CA, NCDN, CSNK1G1, OLFML2A, CTNND1, KANK2, RBMS3, PRCD, TRAF3, STX3, TRIQK, MATR3, SHROOM4, TENT4B, PARVA, SEMA6A, FOXP2, MTCL3, GRIK3, IQSEC1, PRRC2B, MCTP2, BCAT1, SPTLC2, NFYA,
RLIM, PPARGC1B, SOX12, ZMAT3, CHST3

Gene list: hsa-miR-4717-3p
Link: http://www.targetscan.org/cgi-bin/targetscan/vert_70/targetscan.cgi?mirg=hsa-miR-4717-3p
